Organism: Saccharomyces cerevisiae
Source: YeastEnrichr library GO Cellular Component 2018
Set type: genes annotated to a Gene Ontology cellular component

Genes (113):
AIM14 AIM21 ALB1 ALE1 ANB1 APE4 ARB1 ARD1 BCH1 BUD27 CDC28 CDC33 CHP1 CRS1 DUG1 EFT1 EFT2 ESL2 FRD1 GCN1 GCN2 GCN20 GDE1 GIP3 GIS2
GSR1 GTA1 HEF3 HEL2 HER1 IMA1 LAA1 LAM4 LHS1 LSM12 MAP1 MDY2 MPP6 MRPL19 MRPL23 MRPS12 MTC1 NAT1 NAT5 NBA1 NOP1 NSI1 NVJ2 ORA1 OTU2
PAB1 PML39 POM33 RBG1 RKR1 RLI1 RPL12A RPL12B RPL16A RPL16B RPS23A RPS23B RPS5 RQC2 RRP12 RSA4 RSM7 RTC1 SED1 SEG1 SKP2 SLH1 SND1 SNL1 SQT1
SSZ1 SUI2 SYH1 TEF1 TEF2 TEF4 TMA10 TMA108 TMA16 TMA17 TMA19 TMA20 TMA22 TMA23 TMA46 TMA64 UPA1 VMR1 YBL028C YDR239C YEF3 YET1 YET2 YGR054W YHR020W
YIH1 YJL028W YJL118W YJL213W YKL222C YLL032C YMR114C YNL208W YOR019W YPP1 YPR096C YPR148C ZUO1

Gene list: ribosome (GO:0005840)
